regulation of vasculogenesis
Canis lupus familiaris, Gene Ontology annotations

Any process that modulates the frequency, rate or extent of vasculogenesis.

Identifier: GO:2001212
Synonyms: regulation of vascular morphogenesis
Parent terms: is a regulation of cell differentiation
Regulates: regulates vasculogenesis
Child terms with annotated genes: positive regulation of vasculogenesis (5)
Aspect: biological process
Evidence codes: IEA electronic annotation

Genes annotated directly (1):
- HEY2 (hes related family bHLH transcription factor with YRPW motif 2): involved in, IEA

Further genes annotated to more specific terms (5):
TMEM100 RAPGEF2 DSP RAP1A CD34
